Gene set: mitotic G1/S transition checkpoint signaling
Species: Homo sapiens
Database: Harmonizome dataset GO Biological Process Annotations 2023
Description: A cell cycle checkpoint that detects and negatively regulates progression from G1 to S phase as part of a mitotic cell cycle. (Gene Ontology, GO_0044819)
Link: http://amigo.geneontology.org/amigo/term/GO_0044819
Set type: biological process
Association: gene-biological process associations from curated gene annotations
Measurement: association by literature curation

Genes (11):
CCND1, CDK2, FBXO31, PLK3, PRKDC, RFWD3, RPA2, RPS27L, SDE2, TP53, WAC
